Disease: Watson syndrome
Species: Danio rerio
Database: Alliance of Genome Resources disease annotations
Description: A RASopathy characterized by pulmonic stenosis, cafe-au-lait macules, decreased intellectual ability, and short stature that has material basis in heterozygous mutation in the NF1 gene on chromosome 17q11.2.
Identifier: DOID:0070483
Synonyms: cafe-au-lait macules with pulmonary stenosis; cafe-au-lait spots with pulmonic stenosis; WTSN
Parent terms: is a autosomal dominant disease; is a RASopathy; is a pulmonary valve stenosis; is a Cafe-au-Lait Spots; is a Dwarfism
Evidence codes: IEA electronic annotation

Associated genes (2):
- nf1b (neurofibromin 1b): implicated via orthology, IEA based on NF1 (Hsa)
- nf1a (neurofibromin 1a): implicated via orthology, IEA based on NF1 (Hsa)
